premature protein localization to chromatin at replication origin
Schizosaccharomyces pombe, PomBase single-locus phenotype annotations

A cell phenotype observed in the vegetative growth phase of the life cycle in which the localization of a protein to chromatin at replication origins begins earlier than normal.

Identifier: FYPO:0005109
Synonyms: advanced protein localization to chromatin at replication origin; premature protein localisation to chromatin at replication origin; premature protein localization to chromatin at replication origins during vegetative growth
Parent terms: is a abnormal protein localization to chromatin during vegetative growth

Genes whose perturbation gives this phenotype (1):
- mrc1 (claspin): mrc1delta (deletion, Chromatin immunoprecipitation experiment) PMID:21518960
